Organism: Homo sapiens
Source: ChEA3 tissue library, colon
Content: genes co-expressed with the factor in samples of this tissue

Co-expressed genes (300):
ITGA8, PLAT, ADAMTS5, PAMR1, PCDH18, WNT5B, SYPL2, LYPD1, ADAMTS19, WFDC1, NSG1, MRC2, TMEM119, HIGD1AP11, FSTL1, CD248, COL1A2, STMN1P2, EFEMP2, FAM20C, OLFML1, TBX2, GLT8D2, PCSK6, IGFBP7,
COLEC10, AC004129.7, FIBIN, LHFPL6, LCE2A, P3H2, F3, NETO1, ECM1, CD44, COL12A1, GFRA1, RP11-736N17.9, FOXF1, MMP2, LOC102723475, LRRC15, ANTXR1, COL6A1, VAT1L, MXRA8, CYGB, FOXF2, RIPOR3, HSPA2,
TMTC1, MGARP, COPZ2, LBH, PSG5, SVEP1, BDKRB1, PDCD1LG2, PITX1, COL1A1, HBBP1, RTL3, LCE2B, GPR176, PDCL2P2, LPAR1, FOXL1, TP53I11, LOXL2, SPARC, B3GNT9, ADAMTS1, PTGER1, SCUBE1, LCE4A,
LCE2C, COL5A1, FBLN5, SLC14A1, PLPP4, LGALS1, INMT, OR7E47P, HEG1, TRPA1, IGFBP5, PDGFRA, KRTAP17-1, CHRM2, DKK3, RECK, NKX2-3, PRRX2, SCN3A, DENND2A, ANGPT1, NCKAP5, SYDE1, LRRC17, IGDCC4,
COL5A2, RDH10, ARSI, COL11A1, SHISAL1, GBX2, COL6A2, MFGE8, HS3ST3A1, ACKR3, CMKLR1, BMERB1, KCNH1, KRTAP1-5, BMP2, SCARF2, RFTN1, CHAC1, PODN, TPM2, TRAM1, CLEC11A, TSPAN4, COL6A3, CHL1,
MOXD1, PDE1C, FZD2, CLMP, DRAM1, VASN, MASP1, WNT5A, ACVR1, TWSG1, FLT1, SPON2, SH3RF3, CSDC2, RP11-298A10.2, TRBV26OR9-2, LEPROT, PLAU, ADAMTS12, C1QTNF2, ECEL1P2, ST3GAL5, FILIP1L, EMILIN1, STK32B,
FZD8, RP11-2G1.3, AHRR, RND3, TMEM158, CTD-2224J9.4, CSGALNACT2, STOM, COL4A6, SALL1, DCN, FNDC1, TGFB1I1, MRGPRF, BACE1, MICU3, TEAD3, ABCC4, PALM2AKAP2, AC007387.2, CTA-253N17.1, CPZ, TMEM130, CNRIP1, RP11-100G15.7,
MSC, DLL4, ADGRA2, GDF6, KRT34, COL8A2, OGFRL1, EVA1B, KISS1, RCAN2, CTC-260E6.2, NHERF2, RTL8B, KB-1027C11.4, AC006960.5, NTF3, SLC39A13, GSTM1, FGFR1, KIRREL1, LPAR3, PCDHGB5, MRAS, GAS6, TSPYL5,
CTD-2228K2.1, GPX8, IRAG1, FSTL3, NEXN, PDGFRB, ALPK2, CTD-3018O17.5, RTL8C, SGCB, GRIA4, LAMA2, PCOLCE, OSMR, PEA15, ANXA5, TRAM2, SYT15, PLPP3, LRRN4CL, LAYN, GPC4, EFCC1, ZNF469, PARVA,
C1orf198, CSF1, GLI2, CAVIN3, EHD3, CD274, NBPF3, TNFRSF11B, DLC1, RUSC2, COL16A1, SSBP3, NFE2L2, ANGPTL2, C1QTNF5, C1S, WIPI1, ITGB5, LOXL1, ITGA1, TIMP2, ZFAND5, SDC2, ARMC9, MYOZ1,
CBLN2, DENND2B, RHOBTB1, MMP14, IKBIP, PLD3, CLIP3, NNMT, PCDHGC3, SLC16A2, CKAP4, PDGFD, KCND3, ANXA6, PDGFC, SPOCD1, TPBG, UCN2, PRKAR2B, PCDHB7, SH3PXD2A, CALHM5, PDLIM4, FBLN1, RPL23AP84,
PCDHB6, EHD2, CERCAM, COL7A1, GRK5, RAB34, BDNF, CPED1, AEBP1, RBMS1, ACTA2, EVA1A, EXT1, SLC2A10, HS3ST5, H2BW2, RP11-686D22.3, IGFBP4, RP11-152F13.10, LAMB1, JAM3, FARP1, KRTAP2-1, CCDC71L, IGFBP3

Transcription factor: TCF21 (transcription factor 21)
